GO term: phosphatidic acid binding
Species: Rattus norvegicus
Database: Gene Ontology annotations
Description: Binding to phosphatidic acid, any of a class of glycerol phosphate in which both the remaining hydroxyl groups of the glycerol moiety are esterified with fatty acids.
Identifier: GO:0070300
Synonyms: phosphatidate binding
Parent terms: is a phospholipid binding; is a anion binding
Aspect: molecular function
Evidence codes: IDA direct assay; IEA electronic annotation; ISO sequence orthology; ISS sequence or structural similarity

Genes annotated directly (2):
- Nrgn (neurogranin): enables, IDA PMID:17295609
- Jph2 (junctophilin 2): enables, ISS; IEA; ISO

Genes annotated directly: enables, ISO (12):
Cidea Cideb Commd1 Deptor Gramd1b Gsdmd Mapkap1 Pitpnm1 Plcd1 Plekhn1 Rapgef2 Sestd1

Genes annotated directly: enables, ISS; ISO (7):
- Cidec (cell death-inducing DFFA-like effector c)
- Mark1 (microtubule affinity regulating kinase 1)
- Micall1 (MICAL-like 1)
- Opa1 (OPA1, mitochondrial dynamin like GTPase)
- Pacsin2 (protein kinase C and casein kinase substrate in neurons 2)
- Smpd3 (sphingomyelin phosphodiesterase 3)
- Uqcc3 (ubiquinol-cytochrome c reductase complex assembly factor 3)

Genes annotated directly: enables, IEA; ISO (5):
- Atp13a2 (ATPase cation transporting 13A2)
- Nme3 (NME/NM23 nucleoside diphosphate kinase 3)
- Pitpnc1 (phosphatidylinositol transfer protein, cytoplasmic 1)
- Pltp (phospholipid transfer protein)
- Rapgef6 (Rap guanine nucleotide exchange factor 6)
